EGR1 (early growth response 1) (part 6 of 6)
Homo sapiens, GTRD 20.06

Method: at least one ChIP-seq meta-cluster of the factor in the promoter, -1000 to +100 bp from the transcription start site

Bound genes, continued:
SH3BP4, LOC101926907, HBA2, LOC101928188, ORM1, ZNF276, MAP2K6, ABCA15P, ENSG00000225173, VPS26B, AC135166.1, CTU1, GLUD1, PRPF8, CCDC9, RN7SL525P, PDE4A, WDR53, DPH3P2, ZNF700, APEH, RPS16, C1D, MRPS30, DKK1,
AL031848.2, SLC16A5, CTB-30L5.1, RWDD1, ENSG00000158169, DUSP13B, AC090409.1, ENSG00000237419, TMEM225B, AC233992.1, USP45, RASA1, NIPAL2, TEFM, MKX, LINC02615, ZNF17, MUC6, ZNF140, RPS20P17, ENSG00000248118, LOC100287243, TRAPPC1, PDAP1, HECTD2,
ENSG00000197099, ENSG00000215237, ENSG00000243347, PAIP1, LARP1, HTR5BP, HSPA13, LRRC75B, REEP4, PRPSAP2, BLTP1, ATG3, RPL7AP78, NFATC4, LIMS2, SPRTN, TERF2, REPS2, SDR39U1, MIR3928, SNAPIN, C9orf78, LINC01511, LINC00365, ZNF578,
ATP5F1D, DNAJC1, ENSG00000242759, ENTPD3-AS1, MCM3, AL096869.3, NPHP1, ADIPOR2, CSH2, MYBPHL, UBL7, ENSG00000261242, AQP7, CSRNP2, ZSWIM8, IRGQ, BHLHE23, HYAL3, PPP6R1, ZNF281, SYT14, DMRT2, TGFA, LINC01978, CHCHD7,
MERTK, ENSG00000213120, FOXA1, CCDC157, ENSG00000271022, THAP9, MGMT, COA6-AS1, CLEC4E, LINC01116, PPARGC1B, AC137834.2, MAPK3, MIR7-3HG, MAGEF1, RPS26P59, PCDH9, PAQR9-AS1, H2AZ2, SEMA5A, TCTN2, GPSM3, SKIDA1, HBS1L, HAND2-AS1,
AC006141.1, C3orf62, ZFAND3-DT, YBX3, CHI3L1, ENSG00000272657, POLL, PLEKHA3, NCF4, IL17RA, PLEKHF1, TMEM242, ENSG00000269139, PTPRF, KLHL9, SENP7, RRAD, GCSAML, ENSG00000277502, RPTOR, RPSA, CRNKL1, ZDHHC3, PLCG1, ESAM,
RFTN1, ENSG00000280340, ZNF691-DT, MMRN2, REEP2, ENSG00000223508, RNU6-501P, ERVK3-1, HINFP, ASCC2, RPL31P29, NR3C2, DLL4, ENSG00000235888, PMVK, MUC1, AC026691.1, PABPC4, ENSG00000274197, SLC6A19, MIR367, NR6A1, IL6R-AS1, ITPRIP, MT-TL1,
NEUROD2, ANKRD33B, POLR1F, DNAJA1, ELP5, ICAM3, DLEU2, AKAP3, BPNT2, TAS1R3, MIR4434, ENSG00000223653, VMA22, AC022762.1, ARL1, UBAP2L, KIF1A, CDK6-AS1, AC009831.1, CUL2, GNL3L, NEIL2, CD44, IFT88, LINC01303,
RASGEF1C, LRRC27, ATN1, NSRP1, WSB1, FIGLA, COPB2, AC011468.5, OXA1L-DT, TPI1P2, EIF4EBP1, ACTN3, PRELID1, ZNF142, TIGD2, ENSG00000258384, ENSG00000224093, PRELID3BP5, DENND3, CTNNA2, POU2AF3, RPL28, MICAL2, ENSG00000261303, C11orf52,
TXNRD2, ENSG00000283590, PDRG1, GNAS-AS1, NDUFB5, SLC25A23, SPIN4, CCL3-AS1, SCN8A, MRPL1, ENSG00000250282, ENSG00000228081, TUBGCP4, MRPL39, AC078909.1, AL020996.1, AC008115.3, RN7SKP68, RNY4, CPEB2-DT, AL021578.1, SULT2A1, PRP4K, IQSEC3P2, KLC3,
MEX3D, CATSPERZ, ARHGEF10, AL162274.1, EMC7, LINC00471, ZNF391, GMEB1, KCNK5, DCUN1D3, SLCO4C1, LRFN3, CTNNBL1, RRP1, PSMB8-AS1, FEM1A, PARS2, RUBCNL, HMGA2, PCSK2, EEF1AKMT3, ABCC2, OCA2, C21orf58, ENSG00000188280,
SDHAF3, IL10, ZNF75D, SYT8, OAS1, GEM, UBE2E2, MTMR4, RFX5, IL18BP, LINC03008, ARHGEF37, MCTS1, LRRC78P, ENSG00000263096, RNF115, RPL8, ENSG00000230521, ENSG00000255292, STUB1-DT, RDH10-AS1, RN7SL121P, ALG13, NUTF2, NR2F1-AS1,
RND2, NUF2, ENSG00000268107, MIR3142HG, LINC00941, AC012409.1, SLC38A1, VPS45, STIM2-AS1, MFAP4, SCIMP, MAD1L1, COX10, ABI1, UBE2Q2P13, GLT8D2, COIL, NR1D1, CEACAM7, AP2A2, POP1, ENSG00000248587, SPCS2, AL160006.1, ANO2,
CNBD2, ARHGAP17, CD99, PRKCQ-AS1, WWC3, ENSG00000253234, TMEM253, SUCLG1, OSBP2, MIR4799, ENSG00000268870, CA10, FXN, SNORD24, NMRAL1, TPRA1, MLEC, ENSG00000235944, LRRC63, ENSG00000133961, ENSG00000279259, SNHG31, ENSG00000247199, ENSG00000272259, PNPLA2,
FTH1, ENSG00000266673, GRIN3B, HIF1A-AS3, DACT1, PRIM1, PCNX4, NLRP2, FNBP4, BCAS2, MED26, AKAP2, ZNF841, MCHR1, RNU5E-6P, KMT5C, TSNAX, ENSG00000255234, GXYLT1, CXCL17, METTL13, LDLR, CENPS, ENSG00000253666, ENSG00000261553,
KMT2B, FKBP8, TBC1D8, ZSWIM1, XPOTP1, LEMD2, MT-TP, TTC14-DT, RAPGEF1, ORAI2, IL34, EFHD2, HACL1, AC051619.8, TRPT1, ENOPH1, LRRC3B, CRYM, BECN1, ENSG00000254182, SEBOX, MTG1, FNDC7, PARD6G, RBMS3,
ENSG00000225205, ZBTB22, RNU6-44P, ENSG00000228242, TMEM164, CDHR2, GRAMD1B, AMPD3, SLC9A7, ENSG00000283580, RIMS1, ENSG00000234761, ADM, GMPPB, ENSG00000203441, ENSG00000250900, ENSG00000254979, MAGEA1, PATZ1, WDR83OS, RAB43, SH3D19, ENSG00000231441, ENSG00000259577, USB1,
PTDSS1, PDZRN4, ZNF436, TBC1D9, ABHD17C, ZNF57, VPS8, ENSG00000260018, AL359878.1, TUBG1, RPP14, CAMK2N2, CYB561D2, TMPRSS9, TSPAN14, ENSG00000238094, LMOD1, CAPNS1, HSDL2, SPAG16, TFAP2E, LOC124902076, HDHD2, LOC100130357, CLINT1,
SPRED1, ENSG00000276141, LBX2-AS1, PPP2R2D, LOC100652758, SH3GL3, IFT74-AS1, LRRC71, YWHAB, AC084018.2, SYDE2, OS9, ZBTB6, EBNA1BP2, DUSP6, EIF4G2, ZDHHC16, GMCL1, PLEKHH3, RARS2, ATP2A3, ENSG00000276431, RHOH, WWTR1-AS1, PHF23,
SLC30A4, ENSG00000233396, FAM131B-AS2, MICU3, AC090922.1, PPP2R3C, FAM120AOS, BMP1, GPRIN1, RPLP1, SLC1A2, PARD3, NPHP3-AS1, ZNF141, AC016773.1, AC068205.1, SMPD3, OSER1, ZNF808, ENSG00000224505, RETREG2, SCRT1, FAM24B, PEBP4-AS1, MTR,
ATF6, MAPRE1, ENSG00000273004, GUSB, VMAC, ASXL1, AC110769.1, RNF144B, B4GAT1, ORC4, HSPB6, RN7SKP114, LOC101928295, CCDC80, CASTOR2, ATP2B1, RAI2, ENSG00000271980, RIPOR3, ZNF488, SLC67A1-AS, COA6, H2AC15, WDR43, SMC3,
ANKHD1, ACOX1, ZBTB4, RHOA, SHQ1, LARGE2, WIZ, ZFAND3, SV2A, PRKY, AC090844.2, FOXL1, EDARADD, KARS1P2, AMDHD2, TOR4A, SLC25A33, SERPINB9, ZKSCAN2-DT, CENPX, TMEM14B, CCDC60, MYBL1, VOPP1, GPR39,
TMEM41A, RPL15P16, KCTD7, RBM26-AS1, COL2A1, RN7SL614P, C8A, HSF1, LINC01317, SNORA16A, CSNK2A2, TRMT10C, ARHGEF25, HCFC1, DAB1, PEX12, FGFRL1, AP003396.3, LRRC37A3, ENSG00000249650, IQCB1, MTIF2, ZNF302, ENSG00000266913, SRGAP2C,
ZNF77, AC020905.1, AC023137.1, CDC37L1, ENSG00000171570, XIAP, AMZ1, LINC00939, UBE2S, CAMKK1, LINC02209, ATP6V1B2, ENSG00000282508, CCND1, LINC02987, MYCN, STMP1, RAB7B, CLK4, ENSG00000279610, ZNF655, C6orf52, TMEM230, FSAF1, FBXO34-AS1,
ATP5PB, DCAF12, CENPT, ENSG00000279841, OBI1, USP51, SNORD58B, AC118553.1, ENSG00000272172, ZNF486, HCST, BRAP, AL132857.1, ENSG00000261793, CHODL, CHDH, NOC4L, SNX10-AS1, KLHL17, SNORA80B, C1orf21-DT, EFL1, C5orf52, TNPO1, NES,
MGAT4C, KATNIP, EML2, EEF1B2, TRPM4, TOMM6, LINC01547, ENSG00000272967, RAB34, CSMD1, ENSG00000217825, TLE1-DT, NCOR2, NIBAN1, TMEM98, ENSG00000267059, ESRP1, ENSG00000266950, NBEAL2, GATA5, BCL3, ZNF346, FAM43A, MYOM2, ENSG00000279431,
ZC2HC1A, HDGFL2, ULK3, DEDD, SAXO2, CFAP52, HNRNPC, ENSG00000259699, ZDHHC20, MTOR, SCN1B, ENSG00000228125, MGAT2, USP38, NUBP2, GNL2, CEP350, ZNF706, ZEB2-AS1, JAM2, OIP5, MCM3AP, BRCA1, ZNF138, CCNT2,
RABGAP1, FENDRR, CCNB1, SANBR, ELOVL7, CEP250, RPL15, AL357314.1, AMMECR1, NFKBIE, IFI6, MIR548AL, ELAC2, MRM3, ADPRHL1, CAPN10, ST6GALNAC3, PPCDC, NFKB1, MIR574, BICC1, MOB3C, CCDC78, RPL14, WRNIP1,
TBC1D9B, FAM32A, AC004551.1, SMARCAD1-DT, ENSG00000279590, AQR, SLC25A18, CZIB, MRPL11, SCX, AP003174.1, COQ10B, CYP27C1, FAM86B1, MNT, ENSG00000251680, POLR3A, AC064801.1, CNIH4, MIR616, GSTK1, PRSS3, PRDM8, AC108102.1, TPD52L2,
ENSG00000283023, TBC1D25, PARG, FLI1, NFXL1, TNFSF11, ATP5MF-PTCD1, ZNF597, MYH9, HMGCL, TRIM4, ENSG00000251461, NAGS, AHCY, VAMP8, NFKBIB, CD19, NAPA, Z95114.4, TBC1D20, CYCS, SELENOO, TCF25, STT3A, IGFBP7,
ENSG00000203497, AC078852.2, S100A1, IPMK, CAVIN3, CENPP, MYOZ3, KCNJ2, LOXL1, HGD, PRPF38B, SART3, EEFSEC, PDZK1, MSH6, SUGT1P4-STRA6LP, SNAI1, IL10RA, AP001269.4, CR2, ENSG00000268230, SLCO4A1, CSF1, TBX1, HOXA11-AS,
CASP9, IFNAR2, FBXO41, KDM8, CCDC74B, ZBTB8A, CIB1, PALD1, PPP2R3B, TRAPPC2L, KDM5D, ENSG00000250244, ZNF324, TMTC1, CARS1, PRKD2, NAA60, ENSG00000260526, PLAG1, S100A4, CNKSR2, MRPS34, PEX11B, GSTM2, ACSBG2,
ADCY8, ENSG00000183674, NUDT12, MRAP2, ELAPOR2, ZFX-AS1, APOE, HADH, SNX33, UBN2, ENSG00000226386, AC010761.6, AP000640.1, AC121757.1, ENSG00000238042, AC117383.1, DNAJC2, BX005266.1, ZNF652-AS1, PAX2, TEX22, HK2, C1orf174, RSPH14, EIF1AX,
TENT4B, ENSG00000260285, ZBTB11-AS1, STARD3NL, PAICS, IQCH-AS1, MED15, LLGL1, PKD1-AS1, LINC03014, STAM, HSD11B2, ZNF395, MINK1, KLHL32, SHISA4, ENSG00000228709, ENSG00000267317, DNASE2, CDC50B, NOP14, PTAR1, DDX60L, TMEM131, CCNG1,
LINC02018, AFMID, GGNBP2, SEC22A, ALPL, NAPRT, CDK16, COMMD5, TXNDC17, ENSG00000214041, ENSG00000232104, KLK7, ENSG00000228432, TMEM255B, AL158801.3, PTGR2, FAM217B, ENSG00000272086, GLIS3, SLC7A7, RNA5SP146, RIPOR1, ENSG00000242756, MOB3A, PTPN23-DT,
ENSG00000243766, UBE2E1, CCNA2, PTRH2, EML6, PSMB4, ENSG00000253330, PLD5, ATOSA, SLC10A7, DBT, ZNF510, MTX1, LRRC32, ENSG00000264545, METRN, SSBP1, FAM110B, TEX14, ST6GALNAC6, SHROOM3, DHX9, GPA33, ENSG00000268858, STPG2,
RNU6-1262P, ACIN1, BCL9, MAP2K5, ENSG00000280607, ENSG00000259348, ZNF180, MTX3, ADAMTSL2, ENO1, ENSG00000249743, UFL1, PSMD12, SLC25A11, LINC00554, MBD4, MC5R, ENSG00000279602, GSTO1, ENSG00000220804, CEP170, CHST1, DHX40, TAF5, GAD2,
DDX49, HAT1, EIF3G, CHCT1, MT2A, RAB25, POMZP3, CPEB2, ENSG00000227262, SNRPF-DT, RPS12, SLC38A10, AANAT, AGA, LINC02475, CYB5D1, SNIP1, SLC12A5, LINC00528, DMTN, ADGRE3, FGL1, ZNF571-AS1, DTNBP1, GNAL,
NDFIP2, TMC6, DLST, ENSG00000281825, DCHS2, HPN, C3AR1, NUSAP1, CREBRF, LOC100996437, SSPOP, B3GNT8, MST1R, LINC02815, ENSG00000272762, SNF8, TIMM10, TMEM97, PACC1, MLLT3, PTK2, SDHC, TMEM25, HCFC1R1, ARHGAP9,
ENSG00000255193, SCFD2, ZFHX2, TP53RK, MED4, SNHG5, PHF6, SNX21, MIR126, CABLES1, CAMK4, HPX, CSNK2A1, MAN2B2, ACSS3, HECTD3, PDK1, SUMO2, AC116351.2, NAIF1, SIX4, SMG7-AS1, DPP9, POLG-DT, IKBKE,
IGBP1, DNAJC4, ACER3, CCR10, ENSG00000232265, B4GALNT2, TGM2, NFE2L1, MARS2, RAB11B-AS1, THOC2, AC002310.2, LOC101929536, POT1, RPL30P12, SLC25A53, PAPPA, ADSS2, CIMIP5, RAD51, MARS1, SYCE1L, RNU6-40P, C1orf159, ENSG00000257520,
SRR, NDUFA8, LCN12, CLIP3, NELFE, HSBP1L1, ENSG00000274605, RGS17, NAPB, ENSG00000270761, ENSG00000215067, CPN2, CHAMP1, FOXB2, OSBP, ARL2BP, ADRM1, ENSG00000254483, MORC4, PLG, AC009133.4, HSD17B7, TMEM170B, DTNB, FHDC1,
UFSP2, CIBAR2, PROM2, NEXN, ISL2, MCEMP1, FOXF2, CD81-AS1, ENSG00000198948, NUP43, ENSG00000224092, SBNO2, WDR6, ENSG00000256825, MED28, NCEH1, OSER1-DT, CFAP73, ALG2, SRF, EXTL3, CRLF1, ZNF365, ANTKMT, TPGS2,
POLR1A, ENSG00000279808, NUP210, NUBPL, IL40, RPS6KB2, BMP2, VRK1, NSMF, MSI1, B3GNT4, ZNF736, TRMT1L, SUN1, AC020656.2, ENSG00000206145, ENSG00000254860, MAX, SLFN12, SERPINA2, MIR4285, ENSG00000255819, RNF146, H2BC6, DPH1,
SNRPA1, AC019254.2, ENSG00000237646, ATP6V1FP1, LEPR, D2HGDH, EFCC1, AC023790.2, PMM1, THY1, ETV4, CMTR1, ENKD1, COPS9, NDUFB4, LINC02217, SPIN2B, ENSG00000259424, ENSG00000237525, PRAMENP, SPIRE2, TRAPPC12, AC016700.3, ARHGEF11, PPIG,
MYL5, TTC3, ZBTB47, ZNF548, FSIP1, CPNE2, PDK2, ENSG00000258653, CELF2, GASK1A, RNU6-425P, PCMTD1, HAVCR2, RNA5S9, TMEM9B, PSME2, SLAMF8, PTPRT-DT, PCCA, C3orf38, ENSG00000225979, PGM2L1, NTRK2, TBX5, ACSL1,
ARID4B, ENSG00000258777, TLL2, LRIG3-DT, SLCO2A1, TYK2, LSM4, MAPK13, ARHGAP28, ZNF702P, C1orf220, LINC00664, DDX56, LOC124900372, AL157400.3, DLGAP4, ENSG00000238123, RNF187, ENSG00000233455, MIR1205, ENSG00000262587, CCDC171, APCS, AC010201.2, NANOS1,
ROBO3, BAIAP3, ENSG00000258186, CEP43, MT-TF, TRIR, RN7SL380P, B4GALNT3, PSMD2, RARB, RPL37A-DT, C8orf76, RAB29, HMGB1P50, TNFSF12, PLIN2, PTTG1, CCNB2, CYTH1, FGR, NUDT17, RPS11, MIR4743, KLF6, NAE1,
ENSG00000277511, ENSG00000258636, RPS27L, SCAMP5, AL020997.2, METAP2, CCDC137P1, MIR137HG, TMC1, TBL3, GTF3C1, FCMR, ABHD2, CATSPERE, ZBTB5, EEF2K, AKT3, PLCXD2, LHX3, AL592295.4, MALRD1, PRKG1-AS1, ZNF273, RETREG1, SIKE1,
AC125611.3, CCDC28B, ENSG00000283549, KCTD15, ATP7B, ENSG00000256633, ATAD3B, REPIN1, SLC25A35, TRERF1, BCL2L2, LINC00682, ENSG00000251326, AL138885.2, TMEM154, ABHD15, ENSG00000255872, CFAP70, AC006449.1, PARD3B, COQ10A, LOC105370670, LCP1, RNA5SP180, GJA5,
CCNYL1, DMTF1, PHF21A, FBXL13, MED16, CCDC91, IMPACT, OPA1, RAD51C, ZNF860, ANG, CRK, LINC01679, OR7E47P, MYO1G, TRABD-AS1, LARP6, GLCCI1, CCDC148, TPSD1, AC018761.2, RUVBL2, TCTN3, PPP1R7, AC015813.4,
ENSG00000243961, BRF1, ENSG00000259060, OFD1, GAB1, DUS4L, KCTD5, LINC01551, SMARCAD1, RBP1, ENSG00000280671, DPY19L3-DT, GADD45GIP1, RUSC1, CKMT2-AS1, ENSG00000260914, RAB14, ENSG00000255910, SNRNP40, ENSG00000259319, BMP2K, ARL17B, ENSG00000251131, SGCZ, ZNF778-DT,
HLA-DQA1, LOC101927687, ENSG00000256407, ARX, HCN3, ARL17A, ENSG00000250519, POLI, PSMA7, LRRC37B, TBC1D17, FDPS, DIS3L2, RNA5SP243, TMED2, KRTAP5-AS1, KLHL21, LOC101927661, CDC16, FBXW7, CAMKMT, CPOX, GON7, DYNLL2, MTHFD2,
SNAP25-AS1, MIR203A, ERFE, RASSF4, SCARB2, ENSG00000278333, RNA5SP284, IQUB, APOLD1, ENSG00000184220, IER5L, ATG101, TTLL1, ENSG00000237436, EHBP1, PRICKLE3, HDAC9, TNIK, F8, LINC01093, RGS18, FP565171.1, MIR6775, CCDC144A, ENSG00000275945,
BCAN, MB21D2, CEP83, SNTG1, TNFRSF10D, HNRNPA0, MIR5188, ENSG00000259522, BACH2, STRN4, FBXO33, LINC01825, LOC101927572, PWWP2A, MPV17, HLF, AKAP19, TKTL1, GLRX3, POLN, TRIM39, ENSG00000226435, PTPRG, NRROS, RAE1,
TMF1, UEVLD, ITGAE, ENSG00000243024, MAP1LC3B, CRELD1, FYCO1, KDM1B, FKBP3, FTCD, HINT1, TUBB8P4, ENSG00000257954, PEX6, SYVN1, NIPA2, ENSG00000232874, QSOX2, PUF60, LINC03099, AC087284.1, WNK2, MIR4638, SHFL, MIR770,
CFD, RNA5SP488, SELENOP, ALG11, ENSG00000279491, AC008743.1, TNS1-AS1, NME4, LONP1, ICAM1, ENSG00000223485, EIF4A2, PTPN1, ADCY3, LINC01336, ERCC4, OXSR1, ENSG00000230124, AL353771.1, NUP153, SLC67A2, ENSG00000276074, ZNF780A, CDON, ZNF585B,
METTL2B, ETV7, ENSG00000197582, DDX39B, VPS9D1-AS1, CNOT9, ZNF84, ADA2, PRH1, ENSG00000231978, BOD1, GPAT4, CLCC1, ZBTB38, RNASE11, IRF2BP2, AC092574.2, POMGNT1, DDX19A-DT, CASC2, BCOR, PIK3AP1, H2AC17, LRRC77P, HNRNPDL,
ENSG00000271727, ARHGEF7-AS2, NEK2, RELB, PHF8, HNF4A, FAM216A, SLX4, STX16, METTL9, USP1, ZNF169, ENSG00000249345, SMYD2, BUD13-DT, AC008736.2, YWHAQ, DTX1, FOXRED2, DEK, LOC105376892, ENSG00000266149, AARS1, STXBP5-AS1, HSPA5,
AL139286.2, ENSG00000259132, MIEN1, CACYBP, SLC44A3, ZNF37BP, TRIM61, HNRNPU, DYNLT4, TAF9B, STX7, SURF6, ENSG00000240216, ENSG00000260352, NUP155, PPM1J, ZBTB2, STAG3, ANKRD34A, NAXE, LINC02609, AC016027.1, NBR1, HRH1, MME,
LAMA3, AC004917.1, NFIL3, AC011472.3, ENSG00000268758, SP5, SCARNA2, GTPBP6, LOC100422399, TRIM16L, ARSD, MYSM1, ARFIP2, UBN1, NSUN6, TMEM147-AS1, PDPR, AC010913.1, ATP11B, LINC00467, FBXL15, VTI1B, EPM2A, RBM25, NTHL1,
MCMBP, BUB1, FCRLA, PPA2, ADCY4, SHISAL2A, ENSG00000258539, BRIX1, MPP3, FYTTD1, MT-RNR2, LINC02747, MSANTD3, ENSG00000257622, DNAI3, CHRAC1, ENSG00000278965, C6orf47, CHERP, SUGP1, LRRC61, AL118558.3, RFX4, ERC1, TMSB4X,
APOC4, ENSG00000273270, TEAD4, LOC101927793, AUNIP, ADAMTSL5, NEU3, ZNF70, TAFAZZIN, DTD1, PDCD1LG2, SPRY4, PERP, NOM1, KIAA1217, CPXCR1, AP000350.5, ENSG00000249189, MSLN, ENSG00000203761, SNORA5A, AURKB, ZNF724, ZSCAN23, HOTAIR,
LINC01956, PMEL, TIMCC, AC127496.6, MIR4690, BLOC1S3, HS2ST1, RTEL1-TNFRSF6B, SLC17A7, PFKFB2, HAGLR, RETREG3, PTPRU, H2AC8, DLK2, ZNF586, BZW1, GYS2, HTATSF1, GNG10, C1orf50, ENSG00000225675, HLA-F, XPO1, SHISA9,
FASTKD1, RPL23AP33, CDC7, TPR, EPHA1-AS1, VDAC2, CDC14B, MIR4641, CCDC40, TRPC1, ASIC2, MYCBPAP, AC004771.3, TEX48, CEROX1, DENND2B, BLMH, FKBP7, CEP97, LRIG3, NAA38, DIP2C-AS1, NR1H3, LSM1, PMFBP1,
PITPNC1, OASL, AC004241.4, CD58, BCLAF1, ENSG00000178636, ENSG00000282381, UCP1, SALL1, SIGLEC15, AC140725.1, CAMK2D, NFIA-AS2, AP1S3, CTXN1, LINC01128, USP19, GPAM, OVAAL, TAB3, ROSSALIND, RPLP0, ENSG00000260664, ARHGEF19, AC067817.2,
ZNF526, TGFB1I1, HEMK1, HDAC7, ENSG00000231881, CSTF2, AGPAT5, PMEPA1, GFUS, AC144831.1, UBR7, SF3B3, TRAF6, PCDHGA11, PACRGL, PSMG1, FBXO27, GJC3, ENSG00000230185, ENSG00000263345, SP1, RBFOX1, ERO1A, EIF2S3, CXCR4,
LENG1, MAML1, TMEM263, AC006116.5, RBM24, MEIS3, RABGAP1L, SARDH, LOC105379327, KCNMB4, VPS50, TP53BP2, BTBD9, RAP2B, AC121761.2, ZNF350, LOC105370645, EMC1-AS1, AP000347.2, AL139246.5, GSE1, ENSG00000181135, NFE2, HLA-DMB, BRD2,
TTLL7, RSPH1-DT, XK, LOC124903523, ZNF511-PRAP1, ABCC3, PICALM, LINC00910, NCDN, SEMA3C, UBXN10, ZNF701, NOA1, LRRC42, MT-ND6, TVP23C, ATP1A1-AS1, ZYG11A, ENSG00000230990, C20orf96, THOP1, UNC5B, TPST2, IL6ST, COPB1,
SPATA13, HMG20B, BIRC3, AHSG, GBA1LP, BIN3, EPSTI1, ENSG00000259066, ZNF557, ENSG00000111780, BX255925.1, MIR615, KLC2, AC084024.3, TNFRSF11A, GPBP1, AC078802.1, LOC100287808, ENSG00000254929, SLC4A3, ZNF226, AMPD2, LYPLA1, ST3GAL4, IRX2,
NCBP2AS2, MYL12B, ENSG00000228043, HSPA8, SCRN2, HRH3, VPS13D, AC243585.2, RTCB, AL355596.1, SMPD4P1, TRIL, POFUT4, LINC01029, ENSG00000259215, ENSG00000255051, CENPH, RAB36, LINC01962, GPR20, SNORD13, ANXA6, CNEP1R1, FNDC5, TOR1AIP1,
RAD51-AS1, LINC02798, AC003101.2, GMEB2, SYNRG, ENSG00000130703, IL2RG, HLTF, CKAP4, CHN2, CALR, RNU6-678P, LINC02709, NOL3, ENSG00000270591, AC079834.2, TMEM125, YES1, BTG2-DT, FAM3C, SLC9D1, BAZ2A, RPS6KB1, CTC1, ATXN2,
PLD1, HIF1AN, HOXB6, AL359636.1, NADK2, TNFRSF13B, SIX5, SAE1, HS3ST3B1, FAH, ZNF35, LYRM4, BDNF, ARL13B, HLA-E, PAFAH1B1, NOL11, LINC02037, ENSG00000237947, ENSG00000225416, KCNH5, KLF10, UBXN2A, TTC39C-AS1, ZNF30,
SVIP, MTFR1, FOLH1, COQ8B, SNORD3D, CCAR2, AGK-DT, TMEM45A, BABAM2, N4BP2, ERICH1, MIR9-3HG, TRIP10, INKA2, NR1H2, MSH4, ENSG00000228903, GSN, ENSG00000268510, SLC22A15, ILF3, GORASP1, AL356859.1, AC145285.3, ETNK2,
SPPL2A, SAP30-DT, SNRPEP8, ZNF232-AS1, NUP188, CCDC15, AL033504.1, ENSG00000230630, MED31, ENSG00000233609, TPM3, PPIB, ENSG00000271855, BPTF, OSTF1, AL035427.1, ENSG00000282199, FNDC4, ENSG00000224361, AP002761.2, NEK2-DT, ENSG00000279430, PJVK, MIR3154, MYL3,
NAT10, ENSG00000251682, KCMF1, GCOM1, FAM111A, FAM178B, CCDC92B, ENSG00000253125, CEP170B, CDKL1, ENSG00000267952, GALNT9, DGKE, PREB, TPP2, GRHPR, SYT17, TCAM1P, ATP6AP2, CFAP206, DBF4B, HACD1, RAP1GAP, ENSG00000255104, LINC02870,
PTAFR, RNU2-2, SLC35F2, MVB12B, PLCD1, DNM3, TOX-DT, TAF6, NCK2, ZFP36L1, KCNC3, FRMD6-AS1, FYB1, CGN, PIN1, VAV3, SNORD104, PPP1R21, ENSG00000276087, ENSG00000226803, CHMP1B, FBXL7, CEP78, SELENOI, ESRP2,
VEGFC, PLEKHA2, IGFBP4, CHRNA1, DPYSL5, FAM89B, NAA10, NLGN3, AC133919.2, SIVA1, ALDH3A2, PTBP1, WRAP73, PTMS, EIF5B, ATXN10, ACY1, KLK11, ERF, CES2, POLR3D, PPP1R13L, ENSG00000262097, METTL25B, HSF2,
DOP1A, ST3GAL1, RAD54L, RAD21-AS1, EIF3L, MRPS7, PTPRN, SERPINB8, TRMT10A, ZNF830, PLPP5, UBE2G1, ATXN1, TMEM216, FOSL1, SUGT1-DT, ENSG00000257155, INO80E, ST8SIA5, ZFYVE19, ENSG00000278999, JARID2-AS1, GABARAP, CR1L, BAZ1A,
ENSG00000259115, LHFPL4, FMNL2, RPL7L1P8, ERAL1, ADAMTSL4-AS2, ZBTB7A, ELF1, ENSG00000251363, SKIC8, CYP1A1, ZNF407-AS1, SLC25A43, LNC-RHL1, OAZ3, DFFA, TFRC, RBM14, SNORD96B, MRPS21, SLC7A2, TMSB10, RUSC1-AS1, SIRT5, LRRC20,
RPL18A, ENSG00000279257, PLEC, LINC02963, SATB2-AS1, KANK3, ZNF384, AMFR, LARP4B, TMEM101, AMD1, COG2, USHBP1, EEIG2, IDH2, FOXP4-AS1, WDR45, CIBAR1-DT, AC233992.3, FBXL6, LINC02076, SYF2, TIMM10B, ENSG00000226553, AL512274.1,
FOCAD, ITIH2, GOLT1B, PPA1, ENSG00000236044, ENSG00000256646, STXBP2, MIPEP, PKDCC, U91324.1, GEMIN5, ZDBF2, BRSK2, NDST2, ENSG00000239995, RIMS3, TRAPPC13, EFHB, AC068724.1, NCBP3, PSMG4, PYGL, GTF3C3, GALNS, ACBD3,
MATCAP2, LINC01152, SLC35B1, ZBTB35, DAPK2, FRMD6, ENSG00000270775, CRYAB, DYNLT2B, MGC16275, SLC20A1, SPO11, MRGBP, ATP6V1D, CAMK1D, EIF2AK3, ENSG00000248121, MT-CO3, LGI4, BDH1, ENSG00000260219, LUC7L2, SMG6, CENPU, ENSG00000228044,
MT-CO1, IRS4, PADI2, SC5D, AC011498.1, AL645939.4, TTC28, C19orf73, CDK5RAP3, NUP93-DT, HSD3B7, BUD13, SCGB2A1, LINC02367, MIR3181, ASAH2B, VPS26C, SLC12A6, MBP, NDUFAF3, TIMM8A, ANKMY1, ENSG00000257252, CEND1, ENSG00000177337,
ZNF792, SEMA4F, MAPK15, FUNDC1, WNT10B, ENSG00000280331, BCRP2, PRICKLE1, USH1G, AL158817.1, SYMPK, HECTD1, SLC39A4, RGS1, EYA2, SEPTIN7-DT, AL162497.1, TEX13C, SUCLG2, WDR75, SUPV3L1, WRN, GDF15, SNORA7A, RRN3,
AC005013.1, PDS5B, GIPR, LARP1BP2, NRG1, LRRC52-AS1, AL139383.1, MIR31HG, GNA12, MIR3664, INPP4B, APOL6, ENSG00000173366, CDC20-DT, AC015849.2, HELZ2, ENSG00000263627, SDE2, AC064836.3, RPS9, KCTD16, C10orf90, CNKSR3, PLEKHA7, ENSG00000255236,
COL16A1, LARGE1, IGF2BP3, MSANTD2, RIPK1, PYY, LRRC8C-DT, TGFBR2, DNAH2, SLC41A3-AS1, ALK, LOC124900275, NEU2, THAP12, MOAP1, EPS15, NKPD1, SEC22C, BSN, ECPAS, RUMY1, TDRD12, CLSPN, POP4, ARSB,
LINC02107, HLCS, CCR7, MIR4733, SH2D2A, AP006621.1, ASCC1, ENSG00000254909, ZNF433-AS1, ENSG00000249262, MRPL20-AS1, SQOR, USP34, AL034548.1, CSF2RA, ENSG00000256861, ACTR3B, ARHGAP30, KIFC3, RGS2, HSBP1, FMNL1, NOPCHAP1, RAB11FIP3, ENSG00000250508,
ENSG00000205622, MRPS9-AS1, ENSG00000227497, LNCMB1, UBE2E3, NRBP1, FGD4, CSDE1, MASP1, CETN2, LMLN, STAMBP, ENSG00000205794, AC008686.1, PNMA2, LINC01623, AJM1, ENSG00000226886, RAN, PWWP3A, ORAI3, PLD2, FAM3A, NUDT16L1, ENSG00000253395,
AL365181.4, ARFGAP1, AL161756.1, KHNYN, KLHL4, QSOX1, ENSG00000278982, TAAR4P, CCDC178, FMR1, ABTB3, C1orf226, CLCF1, AC239799.1, SRD5A3, ZNF614, AL109741.3, FAM131A, MARCHF6, NALT1, MSN, YEATS2, CACNB2, DRC8, ENSG00000230695,
CLSTN3, SYS1-DBNDD2, SHTN1, ZNHIT2, LINC02981, FAM13A, FBXO9, SPTAN1, FAAH2, HIVEP1, ENSG00000240429, AC012531.1, U2AF2, KRR1, AL683887.1, COMMD7, NECTIN4, NAA35, NPEPPS, MIPOL1, ENSG00000281311, ZSCAN26, HPRT1, TMED9, FAM219B,
CELA2B, NGEF, POGLUT2, MIR6504, USP12, SGSM1, EPC1-AS1, SP140, RASL10B, FRMD8, ZFYVE26, ATPAF1, ZNF566, LMNB2, ENSG00000245694, LIPT1, CDAN1, WDR73, IL1RN, TTPAL, NLRC5, DPPA4P2, PNRC1, FBF1, ENSG00000283224,
BHLHE41, RFC4, ENSG00000266473, ZNF689, FHL1P1, PSMD5, AC009126.1, ST7L, DNAJC24, ENSG00000229228, TOB2, TASOR2, G6PC3, RBM14-RBM4, ENSG00000279413, MIR596, PKP2, SIMC1, ASPNAT, COXFA4, DDX1, POLG2, TAPBPL, CCP110, ENSG00000272896,
GARIN5B, SORBS3, ATP8B3, PIRAT1, FILIP1L, ENSG00000224043, AC012615.4, CRPP1, ENSG00000276991, NPRL2, EFHD1, MOCS2, KPNA5, ENSG00000283108, MVK, GPR89P, WASH3P, AL078612.1, ENSG00000196605, CREB3L1, MYO7B, TAX1BP1-AS1, MIR3939, ENSG00000259827, RTP4,
SLC36A1, TOP6BL, SNORA64, ENSG00000248996, HSP90B1, RHBDL2, ENSG00000273217, SAMD12, WDPCP, F2RL1, CCDC180, CAPN14, AGPS, SRSF11, NR2F1, AC073046.1, AKAP17A, CNTNAP5-DT, ICAM4-AS1, CD164, AP002433.1, P2RX1, C17orf107, AL359711.2, FKBP5,
ACLY, HIST1H3C, MAML3, SSC5D, PBX2, TTLL11, UNK, NUTM2B-AS1, NMRAL2P, GJB2, ENSG00000181227, STRBP, RPL22L1, APLNR, ARFGEF2, SDHAP4, CPNE8, OPRD1, LOC124903852, TDRP, CCDC137, YAE1, ZNF202, PMPCA, ZNF541,
AKNA, MIR4525, DRG2, PPP1R2, CACNB3, RNA5SP421, ITPRIPL2, ENSG00000226074, COASY, AC018521.3, TRAF4, CUL5, GAA, PSMC5, VAV1, AC040174.1, SMURF1, SHLD1, ZNF582-DT, TMEM191B, KPNA4, AC016876.3, HNRNPUL2, NPM1, GAP43,
CLN8-AS1, CYP24A1, METTL18, BLVRA, PHF14, DDI2, PDPR2P, AC099343.2, TWIST2, UNKL-AS1, VDAC1, CNOT12, ENSG00000213888, MED9, LINC01012, SWT1, SNX7, RANBP2, ZNF606, ENPP2, REPS1, SARS2, JRK, PRSS23, LINC02889,
ATF6-DT, SNRPF, ENSG00000234350, MTURN, GLRX, KIAA0513, LYPD6B, ENSG00000230832, GFRA2, AP001046.1, AC013565.3, AC018558.1, SARM1, DYNLT2, EIF2B4, RIDA, BAIAP2-DT, PIK3R5, RFESD, PLPPR3, LINC02026, RPS14, EIF5A, BX323046.1, SNAPC3,
ATP6V0D2, ENSG00000261884, ENSG00000231154, MTCH2, CYP2F1, NIT1, SYBU, MIR4479, UAP1L1, RNASE2, TRAV36DV7, IGSF8, AKR7L, GNAI2, IL27RA, TSSC4, IL2RB, RXRA, PEX3, AC005614.1, VTRNA2-1, QTRT2, TAF6L, ENSG00000272438, CYP2T1P,
ST20-MTHFS, GDPD3, PM20D2, GUSBP2, PPP2R2B, SCARA5, SCLY, ELL2, NUP42, C14orf39, RNVU1-2, SLC9A8, AP003419.3, ENSG00000279699, OSBPL10, ENSG00000269307, SH3BGRL3, RBM15B, POLR2J, ENSG00000262094, ENSG00000245322, NSD2, SLC33A1, PPP1R14A, AR,
G3BP2, ENSG00000252410, TEP1, ADAMTS6, LINC00506, CYBRD1, IFT27, LRP5, TMX1, HOXA9, PAPOLB, NAF1, VDR, ZBTB46, RITA1, ENSG00000237298, ENSG00000235010, DAB2, PLK3, ZNF565, PPIC, ISCA2, BTBD2, SDCCAG8, ZNF799,
HOXA13, DENND10, CBFA2T2, RNF41, UFM1, EVI5L, INTS9, BOLA1, MIR3178, DES, SYCP2L, PYCR3, DAXX, NMT1, ARV1, ENSG00000255663, FAM241A, DCLRE1B, GLB1, LOC124904522, MYH7B, PYCR1, KRT86, C17orf58, ZNF611,
ENSG00000159216, HCG25, ZNF592, EPHA5-AS1, PNPLA7, RPL6, DOLK, POLR1E, LZTFL1, ZNF316, CDK6, SLC30A3, ENSG00000237810, MIR6089, ST6GALNAC6-1, ZNF577, ENSG00000270533, CYP3A43, C1QL2, SNORD55, SLC16A10, NR5A2, ATG16L1, CHST14, WDR19,
IKBKB, ATP12A, TGDS, QRICH1, MROH8, IRS2, HSPB9, ZNF490, COG6, DDX3Y, AMOTL1, PDXDC2P, APOBEC3A, SRRM2-AS1, LOC107986237, ENSG00000259722, AL442128.2, SMS, SMIM14, MIR4795, DNMT3A, VAMP2, RNU6-643P, VIPR2, CIITA,
CHM, RNU1-67P, CFL2, DNMT3B, ENSG00000236153, RNU1-47P, MIR1289-1, MIR3941, ENSG00000229666, PGAM1, EIF3F, ZNRF1, KLF14, APOBEC3D, PLXNB3, DDX24, SLC25A42, ENSG00000257341, LEAP2, MAGT1, INHBA, ENTPD2, IL16, AC013480.1, RFWD3,
SYCE3, MIR4798, GAS7, POC1B-GALNT4, RAB5IF, HERC5, HSD17B4, GPX1, XRCC5, FAM151B-DT, METTL14, GAR1, LINC02219, LOC101927269, C1orf216, IKZF3, AK9, VPS18, RNU1-108P, CCNO-DT, AL596094.1, SERAC1, DLG1, AC002456.1, GPR50-AS1,
PIK3CD-AS2, NEDD4L, JPT1, TAGLN2, ZNF446, L3MBTL4, AC073842.2, FAM110C, TMEM158, ADH1B, MCM10, KPTN, ATP5F1E, AL513165.1, CTHRC1, DCPS, OSBPL6, ZNF28, ELL3, HDDC2, KIF6, LIN52, SH2D3A, ZNF775, ADTRP,
IKBKB-DT, PXDN, PES1, MINPP1, BAHCC1, AC012313.9, H2BC16P, SLC39A7, H1-3, ENSG00000226822, LPAR1, TMEM14C, ENTPD5, ZC3HAV1, IMMT, ZNF473CR, SLC30A6, PCLAF, SLC6A2, DUSP1, COMMD8, RUFY2, LOC124906209, MBTPS1, AC005486.1,
NSUN3, SACK1A, SEMA4G, ENSG00000267760, SIPA1, MEGF8, CNPY3, CHCHD5, RBM20, FAM117B, ADAM29, MIR1207, IMMP2L, MRPS27, ABCF3, CDC42EP5, LINC01779, PPP1R14C, BTG3, SF3B2, CPSF1, SSPN-AS1, GRB10, CRLF3, CCL5,
PDIA2, ENSG00000273291, COPS6, DEMA1, AP004609.1, ENSG00000283577, AP3D1, ZNF496, C12orf43, TYMP, PXN, AC010980.1, MCRIP2, STIMATE-MUSTN1, CREG1, SLC25A46, ITGB1-DT, AFAP1L2, ENSG00000229367, ENSG00000103472, GTF2IRD2P1, TMEM178A, MIR933, PRMT2IP, MVB12A,
NIPSNAP3B, TLCD1, SCML2, SYNM, BTAF1, INHA, RPA2, MTA2, EPHX2, MIR4706, ENSG00000234695, HESX1, AC008622.2, MTFMT, RABL2B, AC009630.2, TOP3B, SUGCT, NOL12, STON1-GTF2A1L, GSDMA, YY1AP1, CDK5RAP1, ACTN4, LOXL2,
ZNF677, TARBP1, CUX2, GNPAT, RNASET2, FOXN2, ORMDL3, MBD5, ZNF304, ASGR2, DDX19A, GNG5, CHD4, CCDC33, THAP5, CDCA7L, GFI1, GTF2E1, AL160313.1, DHX37, THAP1, ZNF8, NKAPL, ENSG00000267477, PTCD2,
SNORA78, HOOK1, DPY19L3, AP000894.3, SSBP2, LAMA2, MDH1B, MIS18BP1, PFDN1, UACA, RPS3A, ZNF542P, BAIAP2L1, ZNF461, ENSG00000258658, MZF1, FUNDC2, STAG3L4, KIAA0040, ZBTB26, PTH1R, ENSG00000260101, COL6A4P1, BTBD1, APOC2,
KLF2-DT, MIR4999, SLC12A9, SERPINA10, GLUD1P2, LOC101928965, ENSG00000279289, PIGK, RNA5SP420, RAB6A, PTK6, ZBTB37, FOLR1-AS1, HIGD1A, PFKFB4, SNORD58A, DMXL2, SMIM24, ENSG00000253428, CNTRL, APAF1, VAPA, IARS2, SCYL3, MPHOSPH8,
ZNF544, TAF1D, ENSG00000257611, ARRDC3, MAZ, DGKH, RUSF1-DT, ENSG00000237352, KCNH4, RSPRY1, TNRC6B, RPLP0P2, PNCK, GAD1, NDC1, E2F4, FA2H, MIR662, ZC3H6, ENSG00000225039, RPL9, SEC23IP, PEX1, ERI3, ENSG00000240063,
TSPYL4, TECPR2, MCM4, NNMT, CHML, NXF1, TEX264, ZNF791, AK6, MRPS23, POLR2H, EHD2, TFE3, PHACTR4, AC007663.3, MELTF-AS1, HMG20A, TUBD1, SEC24B-AS1, HMGB1, CASP8, STT3A-AS1, CAAP1, PTPRC, IQGAP2,
PTGES3, ENSG00000231802, AP003068.3, ENSG00000276089, OTUD3, POLR2J2-UPK3BL1, LINC02731, AC104794.4, LINC03146, FAM168A, ENSG00000276302, NUDC, ARHGAP6, CALML4, MT-ND4L, ST7-AS1, AL139035.1, ENSG00000257935, RPF2, ANKRD42-DT, BRD3, TMEM192, ZNF443, ADAMDEC1, PPIAP30,
TNFSF14, ARPP21, TMEM123, DEGS1, SH3TC1, HPCAL4, ZNF768, LOC100652967, DDIAS, CELF5, DHCR24, SNRNP200, PID1, LINC01944, PON3, KCNN2, LIMCH1, ARHGAP26, GID4, ENSG00000272523, H1-4, RBBP4, CD300LF, SAP30BP, MOCOS,
TMEM132B, ENSG00000269961, ZNF398, AC079598.1, TPRG1L, TMEFF2, ZNF256, TRIP4, ENSG00000226212, ADAMTS5, ZMYND11, PDCD1, SYNJ2BP-COX16, AC007029.1, CRIM1, TMEM217, CPAP, ILF2, CD151, CHCHD6
